comma-shaped body morphogenesis
Macaca mulatta, Gene Ontology annotations

The process in which the comma-shaped body is generated and organized. The comma-shaped body is the precursor structure to the S-shaped body that contributes to the morphogenesis of the nephron.

Identifier: GO:0072049
Parent terms: is a anatomical structure morphogenesis; part of nephron morphogenesis
Child terms with annotated genes: metanephric comma-shaped body morphogenesis (1)
Aspect: biological process
Evidence codes: IEA electronic annotation

Genes annotated directly (3):
- HES5 (hes family bHLH transcription factor 5): involved in, IEA
- LHX1 (LIM homeobox 1): involved in, IEA
- HES1 (hes family bHLH transcription factor 1): involved in, IEA

Further genes annotated to more specific terms (1):
- PAX8 (paired box 8)
